negative regulation of protein localization to cell surface
Macaca mulatta, Gene Ontology annotations

Any process that stops, prevents, or reduces the frequency, rate or extent of protein localization to the cell surface.

Identifier: GO:2000009
Synonyms: negative regulation of protein localisation at cell surface; negative regulation of protein localization at cell surface
Parent terms: is a negative regulation of protein localization; is a regulation of protein localization to cell surface
Regulates: negatively regulates protein localization to cell surface
Aspect: biological process
Evidence codes: IEA electronic annotation

Genes annotated directly: involved in, IEA (9):
GPM6B, LEPROT, SNX33, NEDD4L, TAX1BP3, ACTN2, ARF6, COMMD1, PICALM
